# valine catabolic process (GO:0006574)

Organism: Drosophila melanogaster
Source: FlyEnrichr library GO Biological Process GeneRIF Predicted zscore
Set type: genes predicted for the term from their co-expression with genes already linked to it

Genes (60):
vg, Cad99C, kkv, fz, ds, CBP, Fas3, shg, Nrg, bowl, ci, Gli, dlp, vari, ed, fng, bou, qsm, knk, fj, Tollo, numb, magu, ogre, mav,
Inx3, N, uif, exd, mth, GILT1, Wnt5, ihog, fz2, ft, Dlish, grn, rumi, Dbp80, Ptp10D, esn, sn, sas, Toll-7, heph, ara, CtBP, ec, sinu, tkv,
klar, Nrx-IV, wg, en, rols, grh, Inx2, PPO2, Egfr, PlexB
